inositol hexakisphosphate 5-kinase activity (GO:0000832)
Mus musculus, miEAA, GO Annotations indirect mature

microRNAs (1):
- mmu-miR-1264-3p
